# deoxyribonuclease I activity

Organism: Sus scrofa
Source: Gene Ontology annotations
Aspect: molecular function
Evidence codes: EXP inferred from experiment; IBA biological aspect of ancestor; IEA electronic annotation

Catalysis of the endonucleolytic cleavage of DNA to 5'-phosphodinucleotide and 5'-phosphooligonucleotide end products.

Genes annotated directly (4):
- DICER1 (dicer 1, ribonuclease III): enables, IBA
- DNASE1 (deoxyribonuclease 1): enables, EXP PMID:3782104; IEA; IBA
- DNASE1L1 (deoxyribonuclease 1 like 1): enables, IBA
- DNASE1L3 (deoxyribonuclease 1L3): enables, IBA

Identifier: GO:0004530
Parent terms: is a DNA endonuclease activity, producing 5'-phosphomonoesters
